LMO2 (LIM domain only 2) (part 3 of 3)
Homo sapiens, TFLink, small- and large-scale evidence

Targets, continued:
RAP2A, RAP2B, RAPGEF1, RAPGEF4, RAPGEF5, RAPGEF6, RAPH1, RARA, RARG, RARRES1, RARS1, RASA1, RASA2, RASA3, RASAL2, RASAL3, RASD2, RASGEF1A, RASGRF2, RASGRP2, RASGRP4, RASL11B, RASL12, RASSF1, RASSF4,
RASSF8, RAVER2, RB1, RBAK, RBBP5, RBBP7, RBBP8NL, RBBP9, RBFA, RBFOX2, RBIS, RBL1, RBM12, RBM14, RBM15, RBM18, RBM20, RBM22, RBM23, RBM26, RBM27, RBM28, RBM33, RBM38, RBM39,
RBM4, RBM42, RBM45, RBM48, RBM4B, RBM5, RBM6, RBM8A, RBMS1, RBPMS, RBSN, RBX1, RC3H1, RCAN3, RCCD1, RCN2, RCOR1, RCSD1, RECQL4, RECQL5, REEP3, REEP5, REL, RELA, RELB,
RELCH, RELL1, RELT, REM2, REPIN1, REPS1, RER1, RERE, RESF1, REST, RET, RETN, RETNLB, RETREG1, REV1, REXO2, REXO4, REXO5, RFC2, RFC3, RFESD, RFFL, RFK, RFNG, RFT1,
RFWD3, RFX1, RFX3, RFX5, RFX7, RFX8, RFXANK, RGCC, RGL1, RGL3, RGPD8, RGS1, RGS10, RGS12, RGS14, RGS16, RGS18, RGS19, RGS2, RGS5, RGS9, RHBDD3, RHBDF1, RHCE, RHEB,
RHEX, RHOBTB1, RHOC, RHOF, RHOG, RHOJ, RHOT2, RHOU, RIBC1, RIC1, RIC8A, RIC8B, RICTOR, RIF1, RIGI, RILPL2, RIMKLA, RIMS2, RIN3, RINL, RINT1, RIOK1, RIOX1, RIPK2, RIPK4,
RIPOR1, RIPOR2, RIPOR3, RIT1, RITA1, RLIM, RMC1, RMDN1, RMDN3, RMI1, RMND1, RNASE11, RNASE12, RNASE2, RNASE6, RNASE7, RNASEH1, RNASEH2A, RNASEH2C, RNASEK, RNASEK-C17orf49, RNASEL, RNASET2, RND2, RNF103,
RNF11, RNF111, RNF115, RNF121, RNF126, RNF133, RNF138, RNF139, RNF14, RNF141, RNF144A, RNF144B, RNF145, RNF149, RNF152, RNF166, RNF168, RNF169, RNF170, RNF185, RNF187, RNF19B, RNF2, RNF20, RNF208,
RNF214, RNF215, RNF216, RNF217, RNF223, RNF225, RNF24, RNF32, RNF34, RNF38, RNF41, RNF7, RNFT1, RNFT2, RNGTT, RNMT, RNPEPL1, RNPS1, RO60, ROBO4, ROCK1, ROMO1, ROR2, RORB, ROS1,
RP2, RP9, RPA1, RPAIN, RPAP1, RPAP2, RPAP3, RPE, RPF2, RPGR, RPL10A, RPL12, RPL13, RPL13A, RPL15, RPL17, RPL17-C18orf32, RPL18, RPL18A, RPL22L1, RPL23A, RPL24, RPL27, RPL28, RPL29,
RPL3, RPL34, RPL36AL, RPL37, RPL3L, RPL41, RPL5, RPL6, RPL7L1, RPL8, RPL9, RPLP2, RPP14, RPP25L, RPP30, RPP38, RPRD1A, RPRD2, RPS10, RPS10-NUDT3, RPS11, RPS12, RPS14, RPS16, RPS19,
RPS19BP1, RPS20, RPS25, RPS27, RPS3A, RPS6, RPS6KA5, RPS6KB1, RPS6KB2, RPS6KC1, RPS7, RPSA, RPTOR, RPUSD1, RPUSD3, RPUSD4, RRAD, RRAGA, RRAGC, RRAGD, RRAS, RREB1, RRM2, RRM2B, RRP12,
RRP15, RRP1B, RRP7A, RRP8, RRP9, RRS1, RSAD1, RSAD2, RSBN1, RSKR, RSL24D1, RSPH1, RSPH14, RSPH3, RSPH6A, RSPRY1, RSRC2, RSRP1, RSU1, RTCA, RTEL1-TNFRSF6B, RTL10, RTL3, RTL5, RTL6,
RTL8A, RTN4, RTN4RL2, RTP3, RTTN, RUBCN, RUFY1, RUFY2, RUNX1T1, RUSC1, RUSC2, RUSF1, RUVBL2, RWDD2A, RWDD2B, RWDD3, RWDD4, RXFP4, RYBP, RYK, RYR2, S100A11, S100A3, S100A4, S100A6,
S100A9, S100B, S100PBP, S100Z, S1PR1, S1PR3, S1PR5, SAA2, SAA2-SAA4, SAAL1, SACK1A, SACK1D, SACK1G, SACM1L, SAE1, SAFB2, SALL1, SAMD11, SAMD14, SAMD3, SAMD4A, SAMD4B, SAMD5, SAMM50, SAMTOR,
SAPCD2, SAR1A, SARAF, SARS1, SARS2, SART1, SASH3, SASS6, SAT1, SATB1, SATL1, SAV1, SAXO1, SAXO2, SBF2, SBK1, SBK3, SBNO1, SBNO2, SBSN, SCAF1, SCAF4, SCAF8, SCAI, SCAMP1,
SCAMP4, SCAPER, SCARB1, SCCPDH, SCD, SCD5, SCFD1, SCFD2, SCG3, SCGB2A1, SCGB2B2, SCGB3A1, SCIMP, SCLY, SCMH1, SCML4, SCN1B, SCNN1A, SCO1, SCP2D1, SCRN3, SCRT1, SCRT2, SCTR, SCUBE1,
SCYL1, SCYL3, SDAD1, SDE2, SDF2, SDF4, SDHAF1, SDHAF2, SDHAF3, SDHC, SDHD, SDK1, SDR16C5, SDSL, SEC13, SEC14L1, SEC16B, SEC22B, SEC22C, SEC23B, SEC23IP, SEC24A, SEC24B, SEC24C, SEC61A2,
SEC61B, SEC62, SECISBP2, SECISBP2L, SECTM1, SEL1L3, SELENOF, SELENOH, SELENON, SELENOO, SELL, SELPLG, SEMA3D, SEMA3E, SEMA4D, SEMA4F, SEMA6B, SEMA6C, SEMA7A, SENP1, SENP7, SEPHS1, SEPHS2, SEPSECS, SEPTIN1,
SEPTIN11, SEPTIN12, SEPTIN6, SERAC1, SERBP1, SERF2, SERGEF, SERHL2, SERINC1, SERINC3, SERINC4, SERINC5, SERP1, SERP2, SERPINA12, SERPINA4, SERPINA5, SERPINB1, SERPINB2, SERPINB8, SERPINE1, SERPINI1, SERTAD2, SESN1, SESN3,
SESTD1, SETBP1, SETD1B, SETD2, SETD3, SETD5, SETD6, SETD7, SETD9, SETDB1, SETDB2, SETX, SEZ6L2, SF3A2, SF3B1, SF3B3, SF3B6, SFMBT1, SFPQ, SFR1, SFSWAP, SFT2D1, SFT2D2, SFT2D3, SFTA3,
SFXN2, SFXN4, SFXN5, SGCB, SGO1, SGO2, SGPL1, SGPP1, SGSM2, SGTA, SH2B1, SH2B3, SH2D1B, SH2D2A, SH2D3C, SH2D6, SH2D7, SH3BGR, SH3BGRL2, SH3BP1, SH3BP4, SH3D19, SH3GL1, SH3GLB1, SH3GLB2,
SH3RF1, SH3RF3, SHANK1, SHANK3, SHB, SHC1, SHC3, SHC4, SHFL, SHISA3, SHKBP1, SHLD3, SHMT2, SHOC2, SHROOM3, SHROOM4, SIAH1, SIAH3, SIGLEC10, SIGLEC12, SIGLEC15, SIGLEC6, SIGLEC8, SIGLEC9, SIGLECL1,
SIGMAR1, SIK2, SIK3, SIKE1, SIM1, SIN3B, SIPA1L1, SIPA1L3, SIRPB1, SIRPB2, SIRPG, SIRT1, SIRT2, SIRT3, SIRT4, SIRT5, SIRT6, SIVA1, SIX5, SKA2, SKA3, SKAP1, SKI, SKIC3, SKIC8,
SKIDA1, SKIL, SKP1, SKP2, SLA2, SLAIN2, SLAMF6, SLAMF8, SLBP, SLC10A3, SLC10A7, SLC12A1, SLC12A2, SLC12A4, SLC12A8, SLC14A1, SLC15A1, SLC15A3, SLC15A4, SLC16A10, SLC16A13, SLC16A3, SLC16A5, SLC16A6, SLC16A7,
SLC17A5, SLC17A7, SLC17A9, SLC18A2, SLC18A3, SLC19A2, SLC1A4, SLC20A1, SLC22A13, SLC22A16, SLC22A23, SLC22A24, SLC24A1, SLC24A3, SLC24A5, SLC25A10, SLC25A11, SLC25A12, SLC25A13, SLC25A15, SLC25A16, SLC25A17, SLC25A18, SLC25A19, SLC25A20,
SLC25A21, SLC25A22, SLC25A25, SLC25A28, SLC25A29, SLC25A3, SLC25A31, SLC25A32, SLC25A35, SLC25A36, SLC25A40, SLC25A44, SLC25A51, SLC25A52, SLC25A53, SLC26A11, SLC26A2, SLC26A6, SLC27A2, SLC27A4, SLC29A1, SLC29A3, SLC2A12, SLC2A13, SLC2A3,
SLC2A4RG, SLC30A1, SLC30A4, SLC30A6, SLC30A7, SLC31A1, SLC32A1, SLC33A1, SLC33A2, SLC35A4, SLC35A5, SLC35B3, SLC35C1, SLC35D1, SLC35D2, SLC35D3, SLC35D4, SLC35E1, SLC35E2B, SLC35E3, SLC35F1, SLC35F2, SLC35F5, SLC35G1, SLC35G6,
SLC35H1, SLC37A1, SLC37A3, SLC38A6, SLC39A11, SLC39A14, SLC39A3, SLC39A4, SLC39A6, SLC3A1, SLC3A2, SLC41A2, SLC43A1, SLC44A1, SLC44A3, SLC45A3, SLC45A4, SLC47A1, SLC47A2, SLC49A3, SLC49A4, SLC4A11, SLC4A1AP, SLC4A4, SLC4A5,
SLC50A1, SLC51A, SLC5A2, SLC5A3, SLC5A5, SLC5A7, SLC60A2, SLC66A1, SLC66A3, SLC67A2, SLC68A1, SLC6A11, SLC6A16, SLC6A4, SLC6A6, SLC71A1, SLC7A1, SLC7A4, SLC7A5, SLC7A6, SLC7A6OS, SLC9A1, SLC9A2, SLC9A7, SLC9A8,
SLC9B1, SLC9D1, SLCO1B3, SLCO3A1, SLCO4C1, SLCO6A1, SLF1, SLF2, SLFN14, SLFN5, SLFNL1, SLIRP, SLIRP-OT1, SLITRK2, SLITRK5, SLK, SLTM, SLU7, SLX4IP, SLX9, SMAD2, SMAD5, SMAD6, SMAP1, SMARCA4,
SMARCC1, SMARCC2, SMC2, SMC3, SMCHD1, SMCO4, SMCR8, SMG6, SMG7, SMIM10, SMIM10L1, SMIM10L2A, SMIM10L2B, SMIM12, SMIM13, SMIM14, SMIM15, SMIM20, SMIM26, SMIM35, SMIM8, SMKR1, SMNDC1, SMO, SMPD1,
SMURF2, SMYD2, SMYD5, SNAI1, SNAI2, SNAP25, SNAP29, SNAPC3, SNAPC5, SNF8, SNN, SNRK, SNRNP200, SNRNP48, SNRNP70, SNRPA1, SNRPB, SNRPB2, SNRPD1, SNRPD2, SNRPE, SNRPF, SNX10, SNX11, SNX13,
SNX14, SNX15, SNX17, SNX18, SNX19, SNX20, SNX21, SNX25, SNX3, SNX30, SNX32, SNX33, SNX4, SNX5, SNX8, SOAT1, SOAT2, SOCS1, SOCS3, SOCS4, SOCS5, SOCS6, SOD1, SON, SORBS1,
SORD, SORL1, SORT1, SOS1, SOS2, SOWAHA, SOWAHD, SOX12, SOX18, SOX2, SOX5, SOX9, SP1, SP2, SP4, SP6, SP7, SPA17, SPAAR, SPACA5, SPACA9, SPAG5, SPAG6, SPAG8, SPAG9,
SPANXN3, SPAST, SPATA1, SPATA16, SPATA17, SPATA20, SPATA33, SPATA4, SPATA6, SPATC1, SPCS2, SPCS3, SPDL1, SPDYC, SPECC1L, SPEF2, SPEN, SPG11, SPG7, SPHK2, SPI1, SPIB, SPICE1, SPIDR, SPIN1,
SPIN2B, SPIN4, SPINDOC, SPIRE1, SPN, SPNS2, SPNS3, SPOPL, SPP1, SPPL2B, SPPL3, SPRING, SPRR2A, SPRR2D, SPRY2, SPRY4, SPRYD3, SPRYD7, SPSB2, SPSB4, SPTAN1, SPTBN1, SPTBN4, SPTBN5, SPTLC1,
SPTLC2, SPTSSA, SPTY2D1, SQLE, SRARP, SRD5A1, SREBF1, SREBF2, SRFBP1, SRGAP1, SRGAP3, SRM, SRMS, SRP54, SRP9, SRPK1, SRRM5, SRRT, SRSF10, SRSF11, SRSF2, SRSF3, SRSF4, SRSF5, SRSF6,
SRSF9, SS18L1, SS18L2, SSBP4, SSH1, SSH2, SSH3, SSPOP, SSTR3, SSU72, SSX2IP, ST20, ST3GAL1, ST3GAL2, ST6GAL1, ST6GALNAC5, ST6GALNAC6, ST8SIA6, STAB1, STAG1, STAG2, STAG3, STAM, STAM2, STAP1,
STAP2, STARD3, STARD6, STARD7, STAT3, STAT5B, STAU1, STAU2, STBD1, STC2, STEAP3, STEAP4, STIL, STIM2, STING1, STK10, STK11IP, STK16, STK17B, STK26, STK3, STK32B, STK32C, STK33, STK36,
STK38, STK38L, STK4, STKLD1, STMN3, STMP1, STN1, STOM, STOML1, STOML2, STON2, STOX1, STPG2, STRADA, STRAP, STRBP, STRN, STRN3, STT3B, STUB1, STX10, STX11, STX12, STX16, STX16-NPEPL1,
STX2, STX5, STXBP1, STXBP2, STXBP3, STXBP4, STXBP5, STXBP5L, STYK1, STYX, STYXL1, STYXL2, SUCLA2, SUCLG1, SUCLG2, SUCNR1, SUDS3, SUFU, SUGCT, SUGP1, SUGT1, SULT1C2, SULT6B1, SUMF2, SUMO1,
SUMO2, SUMO3, SUN1, SUOX, SUPT16H, SUPT20H, SUPT3H, SUPT4H1, SUPT5H, SUPT7L, SUPV3L1, SURF2, SURF4, SUSD1, SUSD3, SUSD4, SUSD5, SUSD6, SUV39H2, SV2C, SVBP, SVIL, SVIP, SWAP70, SWSAP1,
SWT1, SYAP1, SYCE2, SYCP2, SYDE2, SYF2, SYK, SYMPK, SYNCRIP, SYNDIG1, SYNDIG1L, SYNGR1, SYNGR3, SYNGR4, SYNJ1, SYNJ2, SYNJ2BP, SYNJ2BP-COX16, SYPL1, SYPL2, SYS1, SYS1-DBNDD2, SYT13, SYT7, SYTL1,
SYTL3, SYVN1, SZRD1, SZT2, TAAR6, TAB1, TACC3, TACO1, TADA1, TADA3, TAF11, TAF12, TAF13, TAF15, TAF1B, TAF1C, TAF1D, TAF1L, TAF2, TAF3, TAF4, TAF5, TAF5L, TAF8, TAGAP,
TAGLN, TAL1, TALDO1, TAMALIN, TANGO6, TAOK1, TAPBPL, TAPT1, TARDBP, TARS2, TAS1R1, TAS2R39, TASL, TASOR, TASP1, TATDN3, TBC1D10C, TBC1D13, TBC1D14, TBC1D15, TBC1D16, TBC1D17, TBC1D19, TBC1D2, TBC1D21,
TBC1D22A, TBC1D22B, TBC1D23, TBC1D24, TBC1D25, TBC1D2B, TBC1D30, TBC1D4, TBC1D5, TBC1D7, TBC1D8, TBC1D8B, TBC1D9, TBC1D9B, TBCC, TBCCD1, TBCD, TBCE, TBCEL, TBK1, TBKBP1, TBL1X, TBL3, TBP, TBPL1,
TBX10, TBX15, TBX5, TBXA2R, TCAF1, TCEA1, TCEA2, TCEAL3, TCEANC2, TCERG1L, TCF12, TCF20, TCF24, TCF25, TCF3, TCFL5, TCHP, TCIRG1, TCL1B, TCN1, TCN2, TCP1, TCP11, TCP11L2, TCTN3,
TDP1, TDP2, TDRD12, TDRD7, TEAD2, TEAD3, TEAD4, TEC, TECPR2, TECTA, TEDC1, TEDDM1, TEKT1, TELO2, TEN1, TENT4A, TENT4B, TENT5A, TENT5B, TEP1, TEPSIN, TERB1, TERF2IP, TERT, TES,
TESK1, TESK2, TESMIN, TESPA1, TET1, TET3, TEX10, TEX12, TEX14, TEX22, TEX261, TEX30, TEX36, TEX9, TFAM, TFAP2B, TFAP4, TFB1M, TFB2M, TFCP2, TFE3, TFG, TFIP11, TFRC, TGDS,
TGFB1, TGFB2, TGFBR2, TGIF2, TGIF2-RAB5IF, TGM6, THADA, THAP1, THAP11, THAP12, THAP2, THAP4, THAP5, THAP6, THAP7, THBS1, THBS3, THEM4, THEM6, THEMIS2, THOC1, THOC6, THOC7, THOP1, THRAP3,
THSD7A, THSD8, THUMPD2, THYN1, TIAL1, TICAM1, TICAM2, TIE1, TIFA, TIFAB, TIGD1, TIGD2, TIGD4, TIGD6, TIGIT, TIMCC, TIMM10, TIMM10B, TIMM17A, TIMM21, TIMM8B, TIMM9, TIMMDC1, TIMP1, TINCR,
TINF2, TIPE1, TIPIN, TIRAP, TJAP1, TJP2, TJP3, TK2, TKFC, TKT, TKTL2, TLCD4, TLCD4-RWDD3, TLE1, TLE6, TLL2, TLNRD1, TLR1, TLR5, TLR6, TLR7, TLR9, TM2D2, TM2D3, TM4SF1,
TM6SF1, TM7SF2, TM7SF3, TM9SF1, TMA16, TMA7, TMBIM4, TMBIM6, TMC2, TMC6, TMC8, TMCC1, TMCO1, TMCO4, TMED1, TMED10, TMED4, TMED5, TMED7, TMEFF1, TMEFF2, TMEM100, TMEM102, TMEM106B, TMEM106C,
TMEM108, TMEM109, TMEM115, TMEM116, TMEM117, TMEM120B, TMEM126A, TMEM127, TMEM128, TMEM129, TMEM131, TMEM131L, TMEM132A, TMEM132B, TMEM132C, TMEM132E, TMEM135, TMEM141, TMEM145, TMEM147, TMEM14A, TMEM14B, TMEM14C, TMEM14EP, TMEM154,
TMEM160, TMEM161A, TMEM161B, TMEM164, TMEM165, TMEM168, TMEM170B, TMEM175, TMEM176A, TMEM178B, TMEM182, TMEM183A, TMEM184A, TMEM184B, TMEM186, TMEM187, TMEM200A, TMEM200B, TMEM200C, TMEM204, TMEM205, TMEM208, TMEM212, TMEM217, TMEM221,
TMEM222, TMEM229B, TMEM230, TMEM231, TMEM234, TMEM238, TMEM239, TMEM242, TMEM248, TMEM25, TMEM253, TMEM254, TMEM255A, TMEM256, TMEM256-PLSCR3, TMEM26, TMEM263, TMEM266, TMEM267, TMEM271, TMEM272, TMEM273, TMEM275, TMEM278, TMEM33,
TMEM35B, TMEM38A, TMEM38B, TMEM39A, TMEM41A, TMEM41B, TMEM42, TMEM44, TMEM45A, TMEM59, TMEM59L, TMEM60, TMEM63B, TMEM65, TMEM67, TMEM68, TMEM69, TMEM70, TMEM71, TMEM79, TMEM80, TMEM87B, TMEM91, TMEM9B, TMIGD2,
TMLHE, TMOD2, TMOD3, TMOD4, TMPO, TMPPE, TMPRSS11F, TMPRSS13, TMSB10, TMTC2, TMTC3, TMTC4, TMX1, TMX3, TMX4, TNFAIP1, TNFAIP2, TNFAIP3, TNFRSF10A, TNFRSF10B, TNFRSF10D, TNFRSF11B, TNFRSF12A, TNFRSF18, TNFRSF1A,
TNFSF10, TNFSF12, TNFSF13, TNFSF14, TNFSF8, TNFSF9, TNIK, TNIP1, TNIP2, TNKS, TNKS2, TNNC1, TNNI1, TNNI3K, TNPO1, TNRC6A, TNRC6B, TNRC6C, TNS1, TNS2, TOB1, TOB2, TOLLIP, TOM1L2, TOMM20,
TOMM22, TOMM40, TOMM5, TOMM6, TOP1, TOP1MT, TOP2A, TOP2B, TOP3A, TOP3B, TOP6BL, TOPORS, TOR1A, TOR1AIP2, TOR1B, TOR2A, TOR4A, TOX, TOX2, TOX3, TP53BP1, TP53BP2, TP53I13, TP53INP1, TPD52L2,
TPGS1, TPI1, TPM1, TPM3, TPMT, TPP2, TPPP, TPPP2, TPPP3, TPR, TPRG1L, TPRKB, TPRN, TPST2, TPTE2, TPX2, TRA2A, TRA2B, TRABD2A, TRAC, TRAF1, TRAF2, TRAF3, TRAF3IP3, TRAF4,
TRAF5, TRAF6, TRAF7, TRAFD1, TRAJ1, TRAJ2, TRAJ3, TRAJ40, TRAK1, TRAK2, TRAM1, TRAM2, TRANK1, TRAP1, TRAPPC10, TRAPPC11, TRAPPC12, TRAPPC13, TRAPPC14, TRAPPC3, TRAPPC4, TRAPPC6A, TRAT1, TRAV12-3, TRAV14DV4,
TRAV21, TRAV5, TRDJ1, TRDN, TRDV1, TREM1, TREML1, TREML2, TRERF1, TRGJP1, TRGV1, TRIAP1, TRIB1, TRIB2, TRIM11, TRIM13, TRIM14, TRIM21, TRIM24, TRIM25, TRIM28, TRIM29, TRIM3, TRIM33, TRIM35,
TRIM37, TRIM38, TRIM4, TRIM41, TRIM44, TRIM45, TRIM47, TRIM52, TRIM58, TRIM6, TRIM6-TRIM34, TRIM62, TRIM63, TRIM65, TRIM66, TRIM67, TRIM7, TRIP13, TRIP4, TRMO, TRMT10C, TRMT11, TRMT112, TRMT13, TRMT2A,
TRMT6, TRMT61B, TRNAU1AP, TRNT1, TRPC1, TRPC4AP, TRPM3, TRPT1, TRUB2, TSC22D1, TSC22D2, TSC22D4, TSEN15, TSEN54, TSFM, TSGA10, TSHR, TSHZ1, TSHZ3, TSKU, TSLIG1, TSLIG3A, TSLIG3B, TSLIG3C, TSN,
TSNAX, TSNAX-DISC1, TSPAN10, TSPAN13, TSPAN14, TSPAN15, TSPAN18, TSPAN32, TSPAN33, TSPOAP1, TSPYL1, TSPYL4, TSR1, TSR2, TSSC4, TSSK3, TSSK6, TSTD2, TTBK2, TTC13, TTC14, TTC16, TTC17, TTC21A, TTC21B,
TTC23, TTC27, TTC31, TTC32, TTC33, TTC36, TTC38, TTC7A, TTC7B, TTC9, TTC9C, TTF1, TTF2, TTI2, TTK, TTL, TTLL1, TTLL12, TTLL6, TTLL7, TTR, TTYH2, TUBA1B, TUBA1C, TUBA4A,
TUBA4B, TUBB2A, TUBB4B, TUBB6, TUBD1, TUBE1, TUBG1, TUBGCP3, TUFM, TULP2, TUT1, TUT4, TUT7, TWF1, TWIST1, TWNK, TWSG1, TXLNA, TXLNB, TXN, TXNDC12, TXNDC15, TXNDC16, TXNIP, TXNL1,
TXNL4A, TXNRD1, TXNRD2, TYK2, TYMS, TYROBP, TYW2, TYW3, TYW5, TZMP1, U2AF1L4, U2AF2, U2SURP, UAP1, UBA2, UBA52, UBA6, UBAC1, UBAC2, UBALD1, UBALD2, UBC, UBE2C, UBE2D1, UBE2D3,
UBE2D4, UBE2E1, UBE2F-SCLY, UBE2G2, UBE2H, UBE2I, UBE2J2, UBE2K, UBE2L5, UBE2M, UBE2N, UBE2Q1, UBE2R2, UBE2S, UBE2T, UBE2Z, UBE3B, UBE3C, UBE3D, UBE4A, UBIAD1, UBL3, UBL4A, UBL5, UBL7,
UBLCP1, UBQLN1, UBQLN2, UBQLN4, UBR2, UBR5, UBTD2, UBTF, UBXN1, UBXN10, UBXN2A, UBXN2B, UBXN4, UBXN7, UCHL3, UCK1, UCKL1, UCP1, UCP2, UEVLD, UFD1, UFL1, UFM1, UFSP2, UGCG,
UGGT1, UGGT2, UGP2, UGT1A4, UHRF2, UIMC1, ULBP2, ULK1, ULK3, ULK4, UMAD1, UMODL1, UMPS, UNC119B, UNC13B, UNC13D, UNC45A, UNC50, UNC93A, UNK, UPF1, UPF2, UPF3A, UPK1A, UPP2,
UQCC1, UQCC4, UQCC5, UQCC6, UQCR10, UQCR11, UQCRB, UQCRH, URB2, URGCP, URGCP-MRPS24, URI1, URM1, UROS, USB1, USE1, USF1, USF2, USF3, USH1G, USO1, USP1, USP10, USP12, USP14,
USP15, USP16, USP19, USP22, USP28, USP3, USP30, USP32, USP33, USP34, USP35, USP38, USP4, USP42, USP46, USP49, USP50, USP54, USP6NL, USP8, USP9X, USPL1, UST, UTP11, UTP15,
UTP18, UTP25, UTP3, UTRN, UTS2R, UVRAG, UVSSA, UXS1, VAMP1, VAMP2, VAMP5, VAMP8, VANGL1, VASH1, VASP, VAT1, VAV1, VAV2, VAV3, VCL, VCPIP1, VCPKMT, VDAC1, VDAC2, VDAC3,
VEGFA, VEZF1, VEZT, VILL, VIM, VIPR2, VIRMA, VMA12, VMA22, VMAC, VMP1, VPREB1, VPS11, VPS13A, VPS13B, VPS13C, VPS13D, VPS16, VPS18, VPS25, VPS26B, VPS26C, VPS28, VPS29, VPS33A,
VPS33B, VPS35L, VPS36, VPS45, VPS4B, VPS50, VPS54, VPS72, VPS8, VPS9D1, VRTN, VSIR, VSTM2L, VTA1, VTCN1, VTI1A, VTI1B, VWA1, VWA3B, VWA5A, VWA5B2, VWA8, VWC2, VWCE, VWDE,
VWF, WAC, WAPL, WAS, WASF3, WASHC5, WASL, WBP4, WDFY1, WDFY2, WDFY3, WDFY4, WDHD1, WDR1, WDR11, WDR12, WDR20, WDR25, WDR27, WDR3, WDR31, WDR35, WDR37, WDR4, WDR53,
WDR54, WDR55, WDR59, WDR5B, WDR7, WDR74, WDR75, WDR83, WDR86, WDR87, WDR89, WDR91, WDR97, WDTC1, WEE1, WFDC1, WFS1, WHAMM, WIPI1, WNK1, WNK4, WNT1, WNT10B, WNT6, WNT7B,
WRN, WSB1, WWC2, WWC3, WWP1, WWTR1, XAB2, XBP1, XK, XKR9, XPC, XPO1, XPO4, XPO5, XPO6, XPO7, XPOT, XRCC4, XRCC6, XRN1, XRN2, XRRA1, XTBD1, XXYLT1, XYLB,
XYLT1, XYLT2, YAE1, YAF2, YARS1, YBEY, YBX2, YBX3, YEATS2, YEATS4, YES1, YIF1A, YIF1B, YIPF5, YIPF7, YKT6, YLPM1, YME1L1, YPEL2, YPEL5, YRDC, YTHDF1, YTHDF2, YTHDF3, YWHAB,
YWHAG, YWHAQ, YWHAZ, YY1, ZAP70, ZBED11, ZBED3, ZBED4, ZBED5, ZBED8, ZBED8L, ZBTB1, ZBTB11, ZBTB14, ZBTB17, ZBTB18, ZBTB2, ZBTB20, ZBTB21, ZBTB24, ZBTB26, ZBTB32, ZBTB34, ZBTB35, ZBTB39,
ZBTB4, ZBTB41, ZBTB42, ZBTB43, ZBTB44, ZBTB45, ZBTB46, ZBTB47, ZBTB5, ZBTB7A, ZBTB8A, ZC2HC1C, ZC3H10, ZC3H12A, ZC3H12C, ZC3H13, ZC3H14, ZC3H15, ZC3H18, ZC3H4, ZC3H6, ZC3HAV1, ZC4H2, ZCCHC17, ZCCHC2,
ZCCHC4, ZCCHC8, ZCCHC9, ZCWPW2, ZDHHC12, ZDHHC13, ZDHHC14, ZDHHC2, ZDHHC20, ZDHHC23, ZDHHC3, ZDHHC4, ZDHHC6, ZDHHC7, ZDHHC9, ZEB1, ZFAND3, ZFAND4, ZFAND5, ZFAND6, ZFAT, ZFC3H1, ZFP14, ZFP28, ZFP36,
ZFP36L2, ZFP41, ZFP42, ZFP62, ZFP69B, ZFP91, ZFP91-CNTF, ZFPL1, ZFPM2, ZFR, ZFTA, ZFTRAF1, ZFYVE1, ZFYVE26, ZFYVE27, ZFYVE9, ZG16B, ZHX1-C8orf76, ZHX2, ZHX3, ZIC2, ZKSCAN2, ZKSCAN3, ZKSCAN7, ZMAT1,
ZMAT3, ZMAT5, ZMIZ1, ZMPSTE24, ZMYM4, ZMYM5, ZMYND10, ZMYND12, ZMYND19, ZMYND8, ZNF101, ZNF121, ZNF124, ZNF132, ZNF133, ZNF14, ZNF141, ZNF142, ZNF146, ZNF148, ZNF16, ZNF160, ZNF175, ZNF177, ZNF181,
ZNF182, ZNF184, ZNF202, ZNF212, ZNF217, ZNF221, ZNF235, ZNF236, ZNF248, ZNF25, ZNF251, ZNF26, ZNF264, ZNF266, ZNF268, ZNF276, ZNF277, ZNF280C, ZNF284, ZNF292, ZNF296, ZNF30, ZNF302, ZNF316, ZNF318,
ZNF319, ZNF324B, ZNF331, ZNF333, ZNF337, ZNF33A, ZNF33B, ZNF34, ZNF341, ZNF343, ZNF345, ZNF346, ZNF350, ZNF354B, ZNF362, ZNF367, ZNF37A, ZNF384, ZNF385B, ZNF394, ZNF395, ZNF396, ZNF397, ZNF398, ZNF407,
ZNF408, ZNF410, ZNF414, ZNF423, ZNF425, ZNF428, ZNF436, ZNF438, ZNF44, ZNF445, ZNF45, ZNF460, ZNF473, ZNF483, ZNF485, ZNF487, ZNF488, ZNF490, ZNF491, ZNF496, ZNF497, ZNF512, ZNF512B, ZNF513, ZNF514,
ZNF516, ZNF517, ZNF518B, ZNF521, ZNF543, ZNF549, ZNF554, ZNF555, ZNF556, ZNF558, ZNF562, ZNF564, ZNF567, ZNF57, ZNF575, ZNF576, ZNF579, ZNF580, ZNF581, ZNF582, ZNF584, ZNF586, ZNF587B, ZNF592, ZNF593,
ZNF594, ZNF599, ZNF609, ZNF615, ZNF618, ZNF620, ZNF621, ZNF622, ZNF628, ZNF629, ZNF638, ZNF639, ZNF644, ZNF646, ZNF648, ZNF649, ZNF652, ZNF654, ZNF655, ZNF669, ZNF670, ZNF670-ZNF695, ZNF671, ZNF672, ZNF674,
ZNF683, ZNF687, ZNF692, ZNF695, ZNF696, ZNF697, ZNF699, ZNF7, ZNF70, ZNF700, ZNF709, ZNF710, ZNF721, ZNF732, ZNF74, ZNF740, ZNF746, ZNF747, ZNF750, ZNF75A, ZNF773, ZNF774, ZNF775, ZNF777, ZNF780A,
ZNF780B, ZNF783, ZNF784, ZNF785, ZNF788P, ZNF79, ZNF791, ZNF8, ZNF821, ZNF827, ZNF830, ZNF850, ZNF860, ZNF862, ZNHIT1, ZNHIT2, ZNHIT6, ZNRF1, ZNRF2, ZNRF3, ZNRF4, ZRANB1, ZRANB3, ZSCAN16, ZSCAN21,
ZSCAN22, ZSCAN23, ZSCAN25, ZSCAN29, ZSCAN30, ZSCAN31, ZSWIM2, ZSWIM4, ZSWIM6, ZSWIM7, ZSWIM8, ZWINT, ZXDC, ZYX, ZZEF1, ZZZ3
